Pasteurella multocida: curated Gene Ontology annotations
Source: UniProt-GOA
Evidence codes: IDA direct assay; IMP mutant phenotype; IPI physical interaction; TAS traceable author statement

host cell plasma membrane (cellular component, GO:0020002)
- toxA (Dermonecrotic toxin): located in, IMP PMID:20534589

symbiont-mediated killing of host cell (biological process, GO:0001907)
- toxA: involved in, IDA PMID:2680987

symbiont-mediated perturbation of host G protein-coupled receptor signal transduction pathway (biological process, GO:0075118)
- toxA: involved in, IMP PMID:20534589

symbiont-mediated perturbation of host cell cycle progression (biological process, GO:0044071)
- toxA: involved in, TAS PMID:15694861

glycerophospholipase activity (molecular function, GO:0004620)
- toxA: enables, IMP PMID:20534589

phospholipid binding (molecular function, GO:0005543)
- toxA: enables, IMP PMID:20534589

protein binding (molecular function, GO:0005515)
- toxA: enables, IPI with UniProtKB:P20152 PMID:12379728
